Organism: Xenopus laevis
Source: Gene Ontology annotations
Aspect: biological process
Evidence codes: IEA electronic annotation

Genes annotated directly (3):
- anxa5.S (annexin A5 S homeolog): acts upstream of or within, IEA
- anxa5.L (annexin A5 L homeolog): acts upstream of or within, IEA
- anxa9.L (annexin A9 L homeolog): acts upstream of or within, IEA

Further genes annotated to more specific terms (6):
tmx1.S, serpine2.L, cpb2.L, serpine2.S, tmx1.L, cpb2.S

GO term: negative regulation of coagulation
Any process that stops, prevents, or reduces the frequency, rate or extent of coagulation.
Identifier: GO:0050819
Synonyms: down regulation of coagulation; down-regulation of coagulation; downregulation of coagulation; negative regulation of clotting
Parent terms: is a regulation of coagulation; is a negative regulation of multicellular organismal process
Regulates: negatively regulates coagulation
Child terms with annotated genes: negative regulation of blood coagulation (6)
